microRNA set: RNF185
Species: Homo sapiens
Database: miEAA, NPInter mature

microRNAs (22):
hsa-miR-365b-3p, hsa-miR-7-2-3p, hsa-miR-515-3p, hsa-miR-519e-3p, hsa-miR-500a-3p, hsa-miR-500b-5p, hsa-miR-29c-3p, hsa-miR-143-3p, hsa-miR-365a-3p, hsa-miR-362-3p, hsa-miR-29a-3p, hsa-miR-6088, hsa-miR-29b-2-5p, hsa-miR-605-5p, hsa-miR-670-5p, hsa-miR-1299, hsa-miR-615-3p, hsa-miR-590-3p, hsa-miR-21-3p, hsa-miR-4770, hsa-miR-641, hsa-miR-671-3p
